GO term: N-acylneuraminate-9-phosphate synthase activity
Species: Xenopus tropicalis
Database: Gene Ontology annotations
Description: Catalysis of the reaction: H2O + phosphoenolpyruvate + N-acyl-D-mannosamine 6-phosphate = phosphate + N-acylneuraminate 9-phosphate.
Identifier: GO:0047444
Synonyms: N-acetylneuraminic acid phosphate synthase activity
Parent terms: is a transferase activity, transferring alkyl or aryl (other than methyl) groups
Aspect: molecular function
Evidence codes: IBA biological aspect of ancestor; IEA electronic annotation

Genes annotated directly (1):
- nans (N-acetylneuraminate synthase): enables, IEA; IBA
